Intravascular hemolysis
Homo sapiens, DisGeNET, curated associations

UMLS: C0235574
Class: Disease or Syndrome

Associated genes (6):
- HP (haptoglobin): score 0.38; CTD; 1 papers
- HMOX1 (heme oxygenase 1): score 0.32; CTD; 1 papers
- G6PD (glucose-6-phosphate dehydrogenase): score 0.31; CTD; 2 papers
- SLC40A1 (solute carrier family 40 member 1): score 0.31; CTD; 1 papers
- ATP7A (ATPase copper transporting alpha): score 0.30; CTD; 1 papers
- SOD1 (superoxide dismutase 1): score 0.30; CTD; 1 papers
